Organism: Homo sapiens
Source: GenCC gene-disease validity submissions

Genes (1):
- SLC25A38 (solute carrier family 25 member 38): definitive (autosomal recessive, Ambry Genetics); strong (autosomal recessive, Genomics England PanelApp); strong (autosomal recessive, Labcorp Genetics (formerly Invitae)) PMID:19412178 PMID:21393332; strong (autosomal recessive, PanelApp Australia) PMID:19412178; 1 more

Disease: sideroblastic anemia 2
Identifier: MONDO:0008785
